Structure: omental bursa
Species: Mus musculus
Database: Alliance of Genome Resources curated wild-type expression
Identifier: EMAPA:16889
Parent terms: part of peritoneal component
Child terms with annotated genes: omental bursa mesothelium (6)
Aspect: anatomical structure

Genes expressed here (1):
- Il2 (interleukin 2): (TS23, immunohistochemistry) PMID:8547641

Further genes annotated to more specific terms (6):
Sned1, Fmod, Wt1, Fmo2, Upk1b, Fap
